regulation of trans-synaptic signaling by endocannabinoid, modulating synaptic transmission
Rattus norvegicus, Gene Ontology annotations

Any process that modulates the frequency, rate or extent of trans-synaptic signaling by endocannabinoid, modulating synaptic transmission.

Identifier: GO:0150036
Parent terms: is a modulation of chemical synaptic transmission
Regulates: regulates trans-synaptic signaling by endocannabinoid, modulating synaptic transmission
Aspect: biological process
Evidence codes: IEA electronic annotation; ISO sequence orthology

Genes annotated directly (4):
- Cnrip1 (cannabinoid receptor interacting protein 1): involved in, IEA; ISO
- Pak1 (p21 (RAC1) activated kinase 1): involved in, ISO
- Faah (fatty acid amide hydrolase): involved in, IEA; ISO
- Nrxn1 (neurexin 1): involved in, ISO
